# Cox15

Organism: Mus musculus
Source: miEAA, miRTarBase mature

microRNAs (20):
mmu-miR-466l-5p, mmu-miR-466p-5p, mmu-miR-297b-5p, mmu-miR-297c-5p, mmu-miR-1949, mmu-miR-466i-5p, mmu-miR-466e-5p, mmu-miR-1906, mmu-miR-297a-5p, mmu-miR-495-3p, mmu-miR-669f-3p, mmu-miR-511-3p, mmu-miR-466a-5p, mmu-miR-103-3p, mmu-miR-466k, mmu-miR-107-3p, mmu-miR-466d-5p, mmu-miR-1192, mmu-miR-1198-5p, mmu-miR-1187
